Organism: Danio rerio
Source: Gene Ontology annotations
Aspect: molecular function
Evidence codes: IBA biological aspect of ancestor

Genes annotated directly (2):
- prxl2b (peroxiredoxin like 2B): enables, IBA
- selenol (selenoprotein L): enables, IBA

GO term: prostaglandin F synthase activity
Catalysis of the reaction: NADP+ + prostaglandin F2alpha = H+ + NADPH + prostaglandin D2.
Identifier: GO:0047017
Parent terms: is a oxidoreductase activity, acting on the CH-OH group of donors, NAD or NADP as acceptor
